C5orf45
Homo sapiens, miEAA, NPInter mature

microRNAs (47):
hsa-miR-100-3p, hsa-miR-1257, hsa-miR-1321, hsa-miR-135a-5p, hsa-miR-135b-3p, hsa-miR-136-3p, hsa-miR-142-3p, hsa-miR-149-3p, hsa-miR-150-3p, hsa-miR-1909-3p, hsa-miR-214-3p, hsa-miR-2909, hsa-miR-29a-3p, hsa-miR-29b-2-5p, hsa-miR-3064-3p, hsa-miR-3135a, hsa-miR-3136-5p, hsa-miR-3155a, hsa-miR-3162-5p, hsa-miR-3184-3p, hsa-miR-3199, hsa-miR-378c, hsa-miR-422a, hsa-miR-4265, hsa-miR-4284,
hsa-miR-4296, hsa-miR-4307, hsa-miR-4322, hsa-miR-497-3p, hsa-miR-532-3p, hsa-miR-545-3p, hsa-miR-548a-5p, hsa-miR-548b-3p, hsa-miR-548c-3p, hsa-miR-548d-3p, hsa-miR-548h-5p, hsa-miR-548i, hsa-miR-548j-5p, hsa-miR-548p, hsa-miR-548w, hsa-miR-559, hsa-miR-577, hsa-miR-593-3p, hsa-miR-6504-3p, hsa-miR-659-3p, hsa-miR-758-3p, hsa-miR-761
